WAY-615496
Homo sapiens, Probes & Drugs

Targets (4):
- GAA (alpha glucosidase): biochemical pActivity 4.75
- KDM4E (lysine demethylase 4E): biochemical pActivity 4.5
- PTPN11 (protein tyrosine phosphatase non-receptor type 11): biochemical pActivity 4.85
- TGR: biochemical pActivity 4.35
